MIR29B2CHG (MIR29B2 and MIR29C host gene)
Homo sapiens, LncTarD

Negatively regulated targets (1):
- MIR29C (microRNA 29c): Breast cancer, cell migration(+); PMID 34201896
